microRNA: hsa-miR-187-3p
Species: Homo sapiens
Database: DIANA-TarBase v9

Targets supported by Chimeric fragments (1):
VPS37B

Targets supported by HITS-CLIP (259):
USP22 PDCD10 KIAA1549L A2M LY75 FBXO21 AFTPH CHMP1B TNRC6B AARS1 IKBKB DDX42 GRK3 RNF213 PLP1 PEX12 PTPRG AP2M1 ZCCHC9 CTSL SUSD4 SEMA4C NEK7 PIK3R1 ANKHD1
PSMB6 CADPS POLR2C LTN1 MFSD6 ENSG00000282278 ASPNAT PDE12 OLFM2 KCNJ4 PGBD5 KBTBD6 CCDC90B CDC42EP2 MAP2 FAT3 XRCC5 PDPR UBR3 RAB4B-EGLN2 SVIL OPTN HNRNPLL CACNA2D3 LAMB2
MRPS26 NTN4 RINL EXTL3 MATN2 COBL LY75-CD302 ENSG00000285816 APPL1 SEC62 MICAL2 ARNT UBE2E1 LSM11 RAC1 ABCA2 STIP1 FADS2 CDK5RAP2 ENSG00000273734 GOLT1B STK24 DYSF XRCC6 SCPEP1
PI4KA MIA-RAB4B FBXO9 PPP5C MYCBP2 FOCAD POLE4 DLG4 FBXO42 TMED10 SLC12A2 MYC LONRF2 NRP1 VEZF1 MTCL2 ORMDL3 RIT1 BSN PWWP2B TMED2 LRRC4C TADA2A SMARCA2 GORASP2
COG6 RB1CC1 DBN1 ATP6V1E1 GNAO1 KIAA1217 C4A SLC19A2 SAR1A ERI3 ARHGAP23 RYR2 KARS1 DNMBP ITPR1 GRIA2 PTEN OSER1 ANO6 ATN1 CLEC16A BIRC6 TSPAN33 ARHGEF40 TCF12
FUNDC1 TM9SF1 PPP1R9B VSIR CDC42SE2 CCKBR ABCA1 AKAP5 KMT5B LAMTOR5 BAZ1B UBE2H PALM SIPA1L2 ART3 PTPMT1 PTGFRN ASXL1 RAB4B CHD4 LAMP2 PIK3CA GOSR1 BTF3L4 PTPRM
SACM1L NDUFB9 GAS7 AMOT ANKRD50 PPFIA1 SCNM1 DOK4 FGD6 UVRAG SPG11 USP14 RAB2A ALG2 RAB9A DGKG P2RX5-TAX1BP3 RAB3C SPTAN1 MTDH FGF9 USP42 KDM2B KCND3 RBMXL1
PUF60 CANX MAGI2 TTL MAP1A IGFBP3 CEP350 PPP1R12A RPN1 ENSG00000198211 COPRS PSMD1 USP40 RPL17-C18orf32 NPEPPS STOML1 ZNFX1 ERBB3 MSL2 PER2 COPA TNRC6C ZNF106 RNF103 RRP12
PDE1B PRKCSH KIF1C CNTN2 TXNIP TRNT1 MMS19 RALGAPB DHX8 PRKCZ SCN3A ASS1 ENSG00000254692 ZMYM1 PRRC2A EPB41L1 MTARC2 H2AX H3C13 CHD9 MACF1 MMADHC CNTN1 RSRC2 POP5
PLXNB2 STXBP5L NARS1 CIAO3 HADHA NCOA2 RND1 HSPA1B AEBP1 PRKCI FIP1L1 PLOD3 CRBN CREM KIAA0232 LUC7L3 BCL6 GNS LIN7A MYG1 USP19 ENTPD5 THNSL2 C18orf32 PDK1
ANKHD1-EIF4EBP3 MTMR3 OS9 CD164 PCDH7 ZNF654 RAD21 ELMO1 SPPL2B

Targets supported by HITS-CLIP, PAR-CLIP (16):
TMSB10 MAZ RHEB NCKIPSD PRPF8 ADNP DDB1 WAC ZNF367 SSRP1 LARS2 ACTN4 EIF4A3 ANKRD11 PABPC1 HUWE1

Targets supported by PAR-CLIP (290):
MYD88, ERAL1, TOMM5, PTMS, HSPA8, BRD2, USP46, MAX, DLG5, SRSF1, CD81, HNRNPC, EIF3D, KRT18, SBK1, NOL7, RGMB, HNRNPM, SQSTM1, SI, PHF12, RPL8, PSMB2, DOLPP1, HSBP1,
LUC7L2, CKAP2, ZNF180, ISG20, YWHAE, ENSA, MDM2, MCMBP, SUPT5H, ATXN2L, SLMAP, STUB1, SRRM1, DGCR8, RPL7A, JUNB, TUFM, CD151, SKI, ERP29, NDUFA8, SNRNP70, KANSL1L, ZNF684, PGD,
TRIB1, CKAP5, RPL12, NOTCH1, NUP98, RC3H1, CDC50A, SLC35E1, DHX15, KCNJ2, SERINC5, NEDD1, LIMA1, PSME3, TBL1XR1, CALU, PFN1, HCFC1, AHNAK, DCAF12, DUSP12, MARVELD2, RPL35A, HYOU1, LCOR,
ZFHX3, HDLBP, COPS7B, NUCLEOLIN, YTHDF3, DSP, COLGALT1, FURIN, INPP5B, NFIC, EIF5A, PKNOX1, CCN2, FASN, KLC4, KPNA6, RNF38, SF1, ELOVL5, CAPRIN1, ZFP91, HIVEP1, RBM3, SRRT, TEAD3,
UBE2Z, KRI1, THBS1, DDX6, SLC25A3, PIP4K2A, RHOC, ARCN1, TBC1D25, TAF7, DYRK2, PIGS, UQCRQ, POLB, DDX3X, CAPN2, RACK1, NHSL3, CNOT6, SMAD1, RAB7A, PDIA4, SPEN, ACTG1, HSP90AA1,
PRKAG2, ZNF706, ARF5, HIST1H3B, UHMK1, RXRB, TSR1, MYH9, GDI1, LZIC, TRAPPC6B, INTS11, RNF126, ALCAM, KRAS, USF1, LCP1, ZNF428, APEH, TFAP2A, CEP152, CALR, DCK, DDX23, CENPQ,
PSMD10, CARS1, ERLIN1, SLC26A2, MTMR9, PPP2R1A, IDE, SCAP, PTTG1IP, ATG3, HSP90AB1, DHCR24, CDC16, VIM, PUM1, COXFA4, PKM, MT-ATP6, TGIF1, CCT6A, ZC3H14, SLU7, TSLIG2, NPLOC4, MAFB,
AKAP9, RAD23A, XPO7, GOLGA2, SRRM2, DHX9, RAB5C, SLC16A1, CELF1, GOT1, DDOST, PLEKHB2, HNRNPUL1, REXO1, RBM39, SF3B3, TMEM101, KHSRP, KDM5B, CRKL, LSM7, SETD5, METTL21A, SERP1, SRI,
RANGAP1, FTL, SPINT2, NKRF, NFAT5, RPL28, RCE1, CDK12, UBE2I, CDCA5, DERL1, TAF15, SEC23B, AP1G1, SRSF3, OCLN, CCNA2, ZC3H4, SMG8, KIN, LBR, IQSEC1, ZNF217, CEBPG, PTPN12,
CRTAP, TMEM70, ADGRL2, UQCRC1, OTOF, DYNC1H1, RPL23, DUSP23, ARPC5, GTPBP4, CLSTN1, SEC61A1, ELOA, TMEM115, STT3B, AMMECR1L, CEP170B, FLNA, RBM33, ANKRD13D, CCNT1, MRPS34, PFDN2, SLC25A5, SPATA22,
CHCHD10, RNF187, TLN1, EEF1A1, RELL1, AKT2, PLEC, G3BP1, DNAJB5, ZYG11B, NUB1, ACTB, NBR1, KIF5B, VCAN, SLC39A7, AP3D1, GPBP1, MTHFD2, NCSTN, DDX41, TCF4, POMGNT1, REEP4, ASH1L,
SPAG9, MRPS35, GLO1, POLR1D, ANP32A, KMT2A, ABHD11, XPO1, RAB14, NUP205, UBC, TTK, GAPVD1, DMXL2, CSE1L
